Organism: Homo sapiens
Source: miEAA, NPInter precursor

microRNAs (5):
hsa-mir-150, hsa-mir-29c, hsa-mir-411, hsa-mir-6807, hsa-mir-6838

microRNA set: CARS2
